# hereditary spastic paraplegia 11

Organism: Mus musculus
Source: Alliance of Genome Resources disease annotations
Evidence codes: IEA electronic annotation; TAS traceable author statement

A hereditary spastic paraplegia that has material basis in mutation in the SPG11 gene on chromosome 15q21.

Associated genes (1):
- Spg11 (SPG11, spatacsin vesicle trafficking associated): implicated, TAS (Spg11<Gt(EUCE0085f05)Hmgu>) PMID:26284655 | implicated via orthology, IEA based on SPG11 (Hsa)

Identifier: DOID:0110764
Synonyms: autosomal recessive spastic paraplegia 11; autosomal recessive spastic paraplegia complicated with thin corpus callosum; autosomal recessive spastic paraplegia type 11; autosomal recessive spastic paraplegia with mental impairment and thin corpus callosum; Hsp-Tcc; Nakamura-Osame syndrome
Parent terms: is a autosomal recessive disease; is a intellectual disability; is a syndrome; is a hereditary spastic paraplegia; is a Agenesis of Corpus Callosum
